Organism: Arabidopsis thaliana
Source: Plant Cistrome DAP-seq (O'Malley et al. 2016)
Assay: DAP-seq on PCR-amplified, unmethylated leaf genomic DNA
Peaks: 5463
Target rule: peak summit from 1,000 bp upstream to 200 bp downstream of the gene start

Genes with a peak near their start (1523):
AT3G59840, MAP65-8, AT1G34575, AT2G42300, CKS, AT1G04340, AT2G43700, AT4G28460, CYP702A3, ABCA3, ALDH3H1, AT3G58020, AT3G06890, AT1G77730, AGC1.5, MOL1, LUL2, AT4G24170, AT3G48450, AT1G55210, CAM3, AT3G15290, AT2G44360, AT5G38396, THO1,
AT4G10010, AT4G09440, VEL1, MAP65-9, GLYI8, AT5G35660, AT3G12860, AT2G44390, AT5G43450, AT3G59240, RKD2, MES10, AT4G05380, AT2G18193, AT2G15130, AT4G01230, NAC083, AT4G25290, AT2G29250, AT3G53490, AT3G22440, AT1G69790, AT1G55460, AT4G32790, LRX1,
AT3G17265, SRO3, CYP96A11, AT4G22754, AT1G80245, AT5G56400, AT1G11240, AT5G38386, PAP28, PTAC16, AT3G20200, AT2G34540, CYP706A7, AT1G10810, AT3G18120, AT4G05270, ARI16, NAC023, AT5G19850, AT4G00780, LCR38, AT5G16920, U1A, AT1G13200, AT5G05945,
NAP1;4, AT2G18330, MLO13, PKS2, AT5G40690, DCAF1, FHY1, PUM24, SPL5, AT1G16560, AT5G24040, AT1G06645, OPT5, AT3G25597, AT3G60410, SIS3, AT3G51360, AT1G21480, AT1G03740, EMB1270, MIR172d, AT1G71370, AT3G45330, AT1G22660, AT5G28320,
AT5G60060, RUXF, AT1G75870, AT4G09120, AT1G30757, AT4G36790, AT1G80250, AT4G21260, AT5G42010, AT5G15570, AT1G03660, AT2G41150, BRH1, AT3G12420, IPT2, AT3G50835, PRPL11, AT2G38100, AT1G03990, AT1G55450, AT3G30805, AT5G57080, HGO, AT5G61510, AT3G44510,
AT1G29020, AT3G45965, AT5G11820, AT1G64010, CYCA3;3, AT1G49390, GER1, AT4G08360, AT2G45040, AT1G26730, AT2G05360, AT3G51325, AT4G08730, AT2G32600, AT5G12100, AT2G29820, AT3G27030, ChiC, Nek7, AT1G74610, AT1G57565, AT1G50575, UBC29, AT5G25102, AT1G74820,
TPR12, AT1G23510, AT3G48020, AT3G18670, PLA2-GAMMA, CAO, AT1G19390, AT3G21130, AT1G27270, RLP20, AT3G46050, AT1G11800, AT1G69860, EM1, TES, AT2G33090, AT3G56510, U6-29, CPK26, ATG2, AGL83, CLE10, AT1G71280, AT5G25330, ROPGEF9,
AT5G01070, AT1G28610, TTL4, AT4G14615, AT1G01180, CYP718, CSLB01, XTR6, AT1G09870, PDLP8, AT1G61880, CHI, RABB1a, IDH-IV, SGR2, AT3G62850, RLP7, AT1G08125, MOP10, DAZ2, ACX5, AT1G63530, IAA31, PRA1.B4, AT3G19230,
NTL, TBL43, RTFL9, AT4G09630, AT2G31345, AT1G62820, hemf2, AT4G11680, SRF4, AT3G59455, AT4G38870, QUA1, AT5G60080, AT1G03960, AT3G45310, CNGC15, AT5G09770, NAP7, AT2G27410, AT5G12300, CYP71B34, AT2G37660, AT3G52350, AT1G43630, TOP1BETA,
UBP1B, MYB120, AT2G34890, EDA36, AT5G20885, AT5G37210, IQD10, AT2G32320, AT3G53294, AT5G11990, AT1G21529, AT4G18490, AHL1, RHS14, AT2G37150, AT1G75090, FAB1B, IRX3, UBQ11, AT4G40085, AT5G26300, CDC25, WIH3, AT5G64110, ABCA6,
DBE1, AT3G63006, MBD4, AT4G17210, AT1G70420, AT5G07135, XIP1, PDE247, AT3G57850, AT5G26114, AT2G30550, GSNAP, AT5G39230, AT1G68526, AGL103, CYP76C2, XTH21, AT5G64500, AT1G67020, AT1G73340, AT2G41780, AT1G77480, AT3G21781, AT1G65140, AL7,
AT1G01170, C/VIF1, XTH17, AT2G31410, PTEN1, TPX1, PSD2, AT4G02870, AT3G19235, AT3G58820, CHLM, AT2G15128, PMT1, CAT9, AT5G03450, FRA1, AT5G18160, AT1G09370, GLTP1, AT5G55055, AT3G15111, AT5G05900, DJ1A, AT4G07670, AT5G24880,
AT5G57970, AT3G45760, AT3G60966, AT1G50690, AT3G19790, AT3G19320, AT5G48205, FIP2, AT3G29300, APX6, YSL2, CRK16, AT1G50930, AT3G53040, LPLAT2, MC6, AT5G41765, AT3G10460, AT1G58120, PUP6, XTH18, AT5G18920, AT3G60328, KPL, TET14,
HAC2, PLL5, PUP16, AT1G17620, AT2G35430, AT1G28700, AT5G25840, AT1G75290, SmD3, AT4G31615, AT3G45500, AT3G54000, CNGC16, AT3G27865, AT1G61470, AT1G80150, ASAT1, AT5G51260, AT5G20440, AT5G60520, AT2G29040, SIP1, AT5G17830, UBP18, AT3G52285,
ERL1, AT2G23060, AO1, AKR4C8, AT5G05880, TRM14, AT1G33925, AT2G26440, AT1G46840, DOX1, AT2G02900, AT5G26100, APK2A, AT5G57960, AT4G15820, GSTU7, AT5G65130, PIMT2, CAF2, AT5G37200, RIC5, AT1G15860, AT2G02410, FACT, AT2G18190,
PGSIP1, AT2G24513, AT2G29870, AT1G63855, ATBRXL2, AT4G39530, CPL5, AT1G30670, AT1G03670, ARPC3, AT1G33530, CRL, AT5G33421, IAA18, EPR1, AT4G39670, CYP88A3, AT1G29465, AT3G22030, CA2, MIOX2, FAD5, AT1G18960, CYP96A5, TPR13,
CYP71B38, AT3G44755, AT3G02650, AT5G16090, RR17, AT1G11684, XTH19, AT1G10800, UGT73C6, AT4G14530, C2, TSO1, WRKY20, AT1G09400, AT5G49320, AT3G25550, PERK5, AT4G05260, PRMT10, AT3G58220, BT1, AT3G20720, PHB5, AT5G64780, AT5G62865,
AT2G34170, PRA7, AT2G37470, AT3G07820, AT5G19473, UGD2, AT1G80230, AT3G60070, GEX1, AT1G78990, AT2G41473, AT3G08520, NAT7, ABCI9, ENODL9, AT1G18490, AT1G35330, AT1G73950, AT5G40470, OFP4, RPL24A, AT2G34030, AT1G62690, AT1G66660, NAC006,
AT5G44950, AT1G29200, TIL, AT4G30030, AT2G05600, JAC1, AT3G63360, AT1G26430, AT4G16355, SKIP3, AT1G76892, CRK30, AT3G25590, TDX, AT1G50680, SK21, AT1G49350, AT3G21120, AT1G74620, SUC6, SCRL23, YKT61, PIPK11, AT3G23175, AT1G60505,
HA8, AT4G05540, GAMMA-VPE, AT3G11380, ML3, ACHT3, AT5G16360, AT1G67520, CIPK17, LpxD1, PYD4, PXY, TET13, ANX2, EMB2423, AT5G04267, AT2G26490, AT4G39290, AT3G04200, PIF7, AT1G78520, AT2G17710, AT3G20710, AT1G24420, AT1G54230,
AT3G58340, NIC3, ARI10, AT5G25470, CCL, AT5G55450, AT3G25960, AT5G14890, AT1G65570, AT5G11830, AT1G64050, AT1G64020, CAX1, PRN, MEB1, AARE, AT1G50070, AT3G59110, GSTF12, AT5G49350, NAC073, AT3G14970, WHY1, GFAT, SNL1,
AT3G46920, AT1G62150, MEE48, AT1G32250, AT2G27505, AT5G36190, HDA2, CYP76C4, AT3G50751, AT1G02570, AT5G38250, EC1.3, DGAT3, AT5G66070, AT3G21790, AT5G53490, SYP112, HB2, AT4G26582, NAC010, AT1G75860, UGT71C4, AT1G23530, AT3G44006, AT4G03290,
AT3G13680, DRP4A, RR18, AT1G33290, AT4G28430, RALFL5, AT3G05150, AT1G49900, ZF2, AT5G05910, AT4G39110, AT2G20720, CYP86C2, RLP36, AT4G16095, CRF6, COBL10, AT1G22080, AT3G45670, AT1G64910, AT3G16851, AT5G61340, AT3G18680, BPS3, EBS3,
AT3G09320, AT5G14602, AT2G35480, AT1G48400, AT1G74910, PIRL3, CRK14, SUC9, AT1G64320, AT5G15110, MLP168, MAP65-2, AT1G35420, AT2G18720, AT2G15640, UGT76C1, EDD1, AT2G44930, AT5G57510, BGLU46, GTE3, AT1G43600, AT3G21650, AT1G13920, BIP3,
RBCS2B, AT3G19508, AT2G29790, ACS8, AT5G07600, CPK20, AT2G32070, AT2G42190, PPa3, AT5G42850, AT2G29300, AT4G28150, AT5G35610, PDLP7, NFD4, AT2G21760, GCL2, PUB15, AT1G44180, OTP86, AT5G13350, AT4G26480, ASN3, GSL09, ASL1,
AT4G22265, AT3G21338, FDM3, AT4G38552, AT1G62320, XYLT, TRP1, E13L3, AT1G67855, AT4G31330, CIPK19, AT4G08280, AT3G60080, AT1G26400, AT1G63100, AT1G09410, PUR7, AT5G39460, AT3G54290, AT1G13640, AT1G20920, AT3G15770, AT1G50890, AT4G36420, AT3G22723,
AT5G67540, AT3G01085, AT4G08740, AT5G52420, NAC053, AT2G02890, AT3G02100, HEMA3, AT4G16920, MIR156h, AT3G46901, NF-YB8, MS2, NDP1, AT4G13100, CDC20.4, AT5G44345, AT1G34570, AT5G47306, HCF173, AT4G11700, AT4G03620, AT5G50230, EMB2217, RPS17,
AT1G52220, KAC2, GATB, AT3G19615, AT1G28650, AT5G41774, AT3G20850, AT5G38610, WAK5, AGL89, MAP2B, AT2G25360, AT4G05265, AT2G19410, AT4G30650, AT3G58400, AT4G11690, AT4G15040, AT1G48970, emb2394, BHLH100, AT2G29780, AT2G20970, AT4G30872, AT5G27945,
CPK25, AT5G52330, ATL1F, AT1G20240, AT3G01202, AT5G43520, CBSX3, CBL7, PTR5, AT2G17740, EXPA10, AT1G58122, NRAMP6, AT5G18970, TPS02, FLS5, MYB64, AT5G46640, ABCC10, AT3G46800, AT5G62970, AT1G26800, AATP1, AT3G28570, AT5G55840,
AGL50, AT5G18090, MKK8, WOX10, AT3G53550, AT4G01760, PUM22, AT2G43930, AT2G42485, AT4G34220, AT5G51530, IQD13, cPT5, AIRP2, AT5G37220, HIR2, EMB2271, AT5G42203, AT1G60380, AT4G23510, MGD1, AT1G61610, AT5G44960, AT4G30310, AAC3,
AT1G58037, UBQ12, AT1G34050, AT1G29720, AT5G07610, HMA2, AT5G03930, AT4G26055, AT5G07090, AT3G20220, AT5G18850, SK13, AT4G12735, APG5, EXO70H1, AT1G53820, AT2G39855, AT3G13600, MPK20, AT5G35640, AT1G66130, AT3G45540, AT1G15450, AT5G09560, AT4G16720,
AT1G43010, AT3G55650, AT1G59453, AT4G04980, AT1G05990, AT3G26580, AT1G23250, AT3G56410, AT4G05310, AT3G52345, AT2G30505, AT1G74870, AT4G13680, AT5G22850, SLK2, AT5G04000, SNC1, ANAC087, AT4G21250, DGS1, AT3G55190, AT1G21470, AT5G35631, AT1G64563, KLCR1,
AT5G51540, GRH1, AT4G13840, AT1G48510, UXS3, MYB119, AT4G17780, AT3G60075, RKD4, AT3G21310, HSBP, AT4G29710, PLDALPHA3, ABAP1, TPX2, PSAH2, BCS1, scpl28, AT4G35030, AT3G20680, AT3G45510, LIN2, NAC052, GLR3.4, AT1G53815,
AT3G21570, AT1G26410, AT5G13340, AT2G29930, AT3G09550, AT5G55980, PHE1, CRK13, AT3G05350, AT3G17530, AT2G18721, AT3G50400, AT4G09970, AT5G54010, AT5G54930, AT2G29800, AT3G50290, PSKR2, AT1G69630, PSF2, AT2G42910, RUG3, AT1G14270, AT3G03510, AT3G56230,
AT2G33855, AT1G63535, AT1G04380, AT3G48510, AT1G19020, AT3G11350, AT4G38540, LTL1, HBT, AT1G32910, AT5G43460, AT4G20860, AT4G33150, AT4G12940, AT5G16420, AT1G11520, AT4G02760, AT4G37175, AT2G29360, AT2G37160, AT1G16905, ANNAT4, AT5G43390, AT5G38270, AT1G32920,
AT1G23710, AT1G02670, AT5G17980, IQD3, AT1G12850, AT3G22720, IDA, CID13, SAL2, AT4G10820, AT2G19920, AT3G13230, AT5G44375, AT4G04690, AT3G61720, CYP71B9, AT1G42980, AT5G48510, AT3G22690, AT1G61360, AT1G78940, AT2G35420, AT1G31720, CRR28, BZIP49,
AT5G35950, CLL1, AT2G16810, AT4G34330, GNA1, A7, XLG2, AT4G10430, AT1G50870, RTFL11, AT3G57460, AT3G52320, BAP2, AT5G29210, BOR5, AT5G52270, AT5G08250, SDH1-2, SK42, BGAL15, AT3G63320, RALFL19, AT5G14011, AT3G27090, IAA29,
TSD2, AT2G14500, AT4G16530, CRK12, CYP709B2, AT3G54130, AT1G58245, AIRP1, AT3G55920, AT3G44780, HOS3-1, AT3G24250, AT1G34490, AT3G60050, SUC7, cPT9, MSL4, SCE1, AT3G02590, ATL63, RFC1, AT5G53680, AT1G16770, AT2G06908, AT1G21340,
AT1G76770, AT2G03460, CRK8, ABCB3, AT1G32470, AT1G30830, AT5G24879, VAG2, CPK29, DUO3, AT1G14310, AT1G22290, AT1G62160, AT5G53960, AT5G52780, BGAL9, AT5G44550, AT4G19770, CYP86C1, ILL5, AT4G12065, AT1G29210, AT4G03630, AT1G76780, AT5G24940,
PHB4, SEC15A, AT1G26650, AT1G79030, AT1G35350, CIP4, AT1G65342, TRXF2, AT4G32080, GGPS2, AT5G53700, AT5G52490, SAUR20, AT3G02670, AT1G16680, AT4G30040, AT3G43850, AT1G75260, AT5G22190, AT3G45390, AT1G18486, BG3, AT2G47880, TIM17-1, AT5G02460,
NHL25, AT1G31550, AT5G59540, TAPX, ILR2, AT2G41415, AT3G57960, AT1G08040, AT4G16745, G3Pp3, AT4G01810, AT1G67000, AT5G05750, TUB4, AT2G42480, RPD1, AT1G78720, AT1G01390, AT1G77932, CEN2, AT4G39300, AT3G44760, AT4G28160, AT1G70550, AT5G54130,
AT4G00600, AT4G34930, AT4G33170, AT1G49110, AT4G03370, AIP3, CYP96A1, AT4G11910, AT1G11510, AT1G28000, AT1G53550, AT1G26380, AT5G41780, AT1G56400, AT3G49305, AT1G43610, AT4G30050, CB5-C, AT4G17713, AT3G19240, AT2G43960, PPR336, CYP96A2, AT4G37710, AT2G41770,
RR16, DRT112, AT1G65130, emb2731, LAS, AT1G66940, AT1G16225, CPK31, PHOT1, AT4G31070, AT3G26880, AT4G04090, AT1G65170, AT1G21528, MIR822, AT4G35670, BLH11, AT5G67410, AT5G63690, AT3G12540, ATUBC2-1, MGP4, CDG1, STP6, HEMB1,
GAD5, AT1G17430, AT1G10050, AT2G35470, AT3G10986, AT3G58420, AT2G20360, AT1G62130, AT5G42490, PEX11D, CYC1BAT, AT3G49970, AT1G26970, AT5G03452, AT2G20030, PANC, AT1G27260, AT2G30942, PRA8, AIG1, AT1G53930, CYSB, PKS1, AT4G15810, CYP710A1,
ABCA8, AT1G24430, EC1.2, AT5G25340, CLE16, AT4G29030, AT2G15325, AT2G47560, XLG1, AT5G57345, MIF3, AT4G18920, AT3G26910, AT1G25260, AT3G58877, AT5G03668, AT4G25740, CDC20.5, RALFL20, AT5G38490, AT3G28510, AT5G01150, AT4G10507, AT2G22580, AT5G37320,
AT1G09170, UGT74B1, AT1G21790, AT1G79480, AT5G37140, AT3G57020, AT1G52450, AT4G17990, DCL4, AT1G57690, EMF1, AT1G19310, AT2G13630, ABCA7, AT4G03200, HDG7, AT3G05746, AT4G18100, SRP2, AOX1B, SPPL5, AT3G54410, ROPGEF8, AT1G27700, YUC8,
AT5G38390, AT2G01870, DLAH, AT1G24580, AT5G46530, AT3G45320, SVL4, OFP17, AT3G61300, AT4G17260, CPK16, RR20, CSLB02, PERK14, AT5G48690, AT4G33970, UGE3, AT2G46170, AT2G31862, AT4G28330, AT3G58210, NRPD1A, XIE, TY1, AT2G02970,
AT2G03565, AT3G50910, AT1G30755, RBL4, AT5G51110, AT3G51320, AT3G57790, AT1G12855, AT4G37409, AT5G58412, AT1G67856, AT1G47885, ARI12, CRD1, AT1G52780, AT2G08986, AT3G11600, PERK11, AT1G33710, AT2G03250, CYP710A3, AT1G78820, NAC024, CLE9, RBOHB,
AGL101, AT4G17270, AT2G03610, NF-YB3, AT1G71290, AT1G66920, RLP30, AT4G01640, AT4G09100, UBC30, HO4, AT2G42520, AT3G18170, AT3G43623, AT5G65305, AT3G26140, AT4G09940, GH9B16, AT5G02385, AT1G58170, AT1G20520, CAX6, AT3G63290, AT3G01190, AT3G05905,
AT3G06640, AT5G36260, AT2G21980, AT1G33670, AT4G13500, AT3G15960, AT5G55060, AT1G71940, AT4G23330, ULI3, AT1G55760, AT1G34420, AT2G34380, RLP55, AT2G32050, AT3G48210, AT1G80320, ABCI16, AT5G40880, AT4G19580, AT1G07190, AT4G16930, AT2G40450, TAF11b, GATA23,
AT3G16350, RLM1, AT4G12190, AT2G33300, ERF2, AT3G49051, AT3G57950, AT4G31620, CRK36, AT5G33370, AT4G09130, THH1, MC5, ROPGEF10, ESP, AT1G49280, AT1G64107, FH3, AT2G27730, AT5G39940, AT4G02230, AT5G14990, AT1G48195, AT2G28570, AT3G15860,
AT3G60560, NACA5, AT2G05330, AT4G12731, AT5G26130, CYCD7;1, AT3G01316, AT2G32130, AT5G48710, AT1G26390, AT5G23390, AT1G09820, ABO6, GUT15, CDKC;1, CRF8, AT4G05240, AT4G39345, AT3G43750, SYTD, AT2G38350, DBR1, AT2G38150, ABCB17, AT3G09540,
AT1G19320, AT1G23040, CYP96A8, HEMA2, AT1G08340, BASL, AT1G10090, BUB3.2, AT3G61389, AT2G38790, PUM21, AT5G52480, AT3G06880, BAG2, AT3G58450, AT1G29100, AT5G55150, AT4G31170, AT1G17910, CYP96A14P, AT2G27740, AT3G10680, AT2G21480, AT4G38560, AT1G65150,
AT3G46260, AT3G12502, RWA1, AT4G01535, AT5G02180, AT2G05420, AT2G44400, AT5G10210, AT5G67640, ABC4, HIS1-3, AT1G08790, MYB16, AT2G20760, RPB5E, NTH2, OFP3, REM22, XIC, PPa5, AGL51, AT3G06780, AT5G56560, PAB1, AT4G00560,
AT3G58440, AT3G11770, AT3G19610, LCR76, AT1G06148, AT5G45573, SPP1, AT3G04600, AT5G42053, AT4G23580, AT3G19330, AT1G11860, FKBP13, SQS2, AT2G32820, AT2G07213, AT5G53635, AT3G46930, NAC042, AT5G39480, AT1G23240, HDH, AT1G30680, UNE14, AT1G51900,
AT5G39910, MYB49, AT4G26350, AT1G60750, G3Pp2, AT5G39390, BHLH101, TBL19, AT2G29220, AT4G29905, AT2G12475, AT3G46870, ARI9, HCD1, AT1G52430, AT5G14470, AT3G53810, AT3G15040, AT3G20978, AT2G22650, AT1G09880, AT1G62170, AT3G58250, AT2G18860, MIR847,
ENDO5, RTM3, DRH1, AT3G01030, AT3G30705, AT4G37510, AT4G37170, AT5G52990, GSTU2, AT2G01023, MAP1B, DEG3, MPK1, AAE15, PAP1, AT1G74410, RRP41, HAI1, AT3G28610, AT5G56520, G18F, AT1G29025, PI, AT4G13220, PLSP1,
TRM6, ACR8, AT1G30910, AT3G60960, AT1G29640, PDK1, SKIP5, AT3G18640, AT1G53705, AT2G42180, AT4G32785, AT3G46890, CASP5, AT5G60070, AT2G15880, AT1G27990, AT3G50674, NDB3, AT3G14855, AT3G01313, TRFL4, AT3G04150, AT3G06220, AT1G34070, AT3G04590,
AT5G24080, AT2G11778, AT5G46490, AT2G19890, AGL97, AT1G02550, BUB3.1, AT2G21220, AT1G54220, PSB28, APX3, CYP86C3, EIR1, AT1G57630, AT2G22660, AT3G13010, AT1G48190, AT4G05494, AT4G36610, AT5G37050, GSTU14, AT5G18910, AT3G10320, VSR5, AT5G25430,
AT5G01320, AT1G12960, ICK1, AT3G11560, AT5G57760, AT1G02540, AT3G05327, AT1G72760, AT5G54370, DPD1, AT3G47660, AT1G01453, AT3G16510, AT4G37030, AT2G23834, AT1G06923, AT2G15300, AT3G12850, AT3G47180, TBL11, AT1G69480, AT2G23400, AT5G09850, AT4G08351, AT5G46105,
AT1G72800, AT3G07570, AT4G22758, AT1G23520, AT2G05430, AT5G51360, AT4G25070, AT3G60110, AT1G23560, AT1G20120, AT4G19820, HOL2, AT3G11385, AT1G01630, AT1G27050, MEF18, AT1G72620, AT5G48210, SCPL7, AT5G56980, AT3G63003, ARO1, AT5G10660

Regulon: NAC057 binding targets
Family: NAC
Product: NAC domain containing protein 57
GEO sample: GSM1925555
